Disease: Pseudohypoaldosteronism, Type IIA
Species: Homo sapiens
Database: Rat Genome Database disease ontology annotations
Identifier: DOID:9002890
Synonyms: Gordon hyperkalemia-hypertension syndrome; PHA2A; Pseudohypoaldosteronism, Type 2A
Parent terms: is a pseudohypoaldosteronism
Evidence codes: IAGP association of genotype and phenotype

Genes annotated directly (2):
- CUL3 (cullin 3): IAGP from ClinVar
- KLHL3 (kelch like family member 3): IAGP from ClinVar PMID:22266938; IAGP from ClinVar PMID:22406640; IAGP from ClinVar PMID:25741868
